Relations of Homo sapiens SIRT3 in curated interaction databases, through Pathway Commons

SIRT3 interacts with ACAD9 (BioGRID) [PMID 31108370]; ACADVL (BioGRID) [PMID 25811481, 31108370]; ACSS1 (IntAct/DIP) [PMID 16788062]; AHNAK2 (BioGRID) [PMID 33961781]; ALDH2 (IntAct/BioGRID) [PMID 21720390, 28248093]; ANXA13 (BioGRID) [PMID 33961781]; ARHGEF26 (BioGRID) [PMID 26186194]; ASS1 (IntAct/BioGRID) [PMID 28514442, 33961781]; ATP5F1A (IntAct/BioGRID) [PMID 19343720, 31108370]; ATP5F1B (IntAct/BioGRID) [PMID 19343720]; ATP5F1D (IntAct/BioGRID) [PMID 28514442]; C1QTNF8 (BioGRID) [PMID 33961781]; CA5A (IntAct/BioGRID) [PMID 28514442]; CMYA5 (IntAct/BioGRID) [PMID 19343720]; CNP (IntAct/BioGRID) [PMID 26186194, 28514442, 33961781]; CS (BioGRID) [PMID 31108370]; DLAT (IntAct) [PMID 25525879]; DMC1 (IntAct/BioGRID) [PMID 26186194, 28514442]; DNM1L (IntAct/HPRD) [PMID 16169070]; ECHS1 (BioGRID) [PMID 28878358]; ELP3 (BioGRID) [PMID 33961781]; ESR2 (BioGRID) [PMID 29509190]; ETHE1 (BioGRID) [PMID 31108370]; FECH (IntAct/BioGRID) [PMID 28514442]; FOXO3 (IntAct/BioGRID) [PMID 18781224].
SIRT3 interacts with GLDC (BioGRID) [PMID 34244482]; GLUD1 (BioGRID) [PMID 31108370]; GRN (IntAct/BioGRID) [PMID 19343720, 32814053]; H3C1 (BioGRID) [PMID 29136592]; H3C10 (BioGRID) [PMID 29136592]; H3C11 (BioGRID) [PMID 29136592]; H3C12 (BioGRID) [PMID 29136592]; H3C2 (BioGRID) [PMID 29136592]; H3C3 (BioGRID) [PMID 29136592]; H3C4 (BioGRID) [PMID 29136592]; H3C6 (BioGRID) [PMID 29136592]; H3C7 (BioGRID) [PMID 29136592]; H3C8 (BioGRID) [PMID 29136592]; H4C1 (BioGRID) [PMID 31108370]; H4C11 (BioGRID) [PMID 31108370]; H4C12 (BioGRID) [PMID 31108370]; H4C13 (BioGRID) [PMID 31108370]; H4C14 (BioGRID) [PMID 31108370]; H4C15 (BioGRID) [PMID 31108370]; H4C16 (BioGRID) [PMID 31108370]; H4C2 (BioGRID) [PMID 31108370]; H4C3 (BioGRID) [PMID 31108370]; H4C4 (BioGRID) [PMID 31108370]; H4C5 (BioGRID) [PMID 31108370]; H4C6 (BioGRID) [PMID 31108370].
SIRT3 interacts with H4C8 (BioGRID) [PMID 31108370]; H4C9 (BioGRID) [PMID 31108370]; HERC2 (IntAct/BioGRID) [PMID 19343720]; HSCB (IntAct/BioGRID) [PMID 28380382]; HSD17B10 (BioGRID) [PMID 31108370]; HSDL2 (BioGRID) [PMID 31108370]; HSP90B1 (IntAct/BioGRID) [PMID 19343720]; HSPA1L (IntAct/BioGRID) [PMID 19343720]; HSPA4 (BioGRID) [PMID 19343720]; HSPA5 (IntAct/BioGRID) [PMID 19343720]; HSPA9 (IntAct/BioGRID) [PMID 19343720]; HSPD1 (IntAct/BioGRID) [PMID 19343720, 21840382, 28514442, 29568061, 33961781]; IDH2 (BioGRID) [PMID 34271087]; LATS1 (BioGRID) [PMID 33945069]; LSM14B (IntAct/BioGRID) [PMID 26186194, 28514442, 33961781]; MALSU1 (BioGRID) [PMID 33961781]; MAP2K5 (IntAct) [PMID 19343720]; MARS2 (BioGRID) [PMID 33961781]; MCL1 (BioGRID) [PMID 34758305]; MDM2 (BioGRID) [PMID 28196907]; METAP1D (IntAct/BioGRID) [PMID 28514442]; MICAL1 (BioGRID) [PMID 33961781]; MRPL42 (IntAct/BioGRID) [PMID 28514442, 33961781]; MRPS18B (BioGRID) [PMID 33961781]; MRPS18C (BioGRID) [PMID 33961781].
SIRT3 interacts with MTG2 (IntAct/BioGRID) [PMID 28514442]; NCAPD2 (IntAct/BioGRID) [PMID 19343720]; NDUFA10 (IntAct/BioGRID) [PMID 26186194, 28514442]; NDUFA9 (IntAct/DIP) [PMID 18794531]; NDUFS6 (BioGRID) [PMID 33961781]; NDUFS7 (IntAct/BioGRID) [PMID 28514442, 33961781]; NIPSNAP3A (BioGRID) [PMID 33961781]; NIT1 (IntAct/BioGRID) [PMID 28514442]; OPA1 (IntAct) [PMID 24344202]; OXLD1 (IntAct/BioGRID) [PMID 28514442]; PDHA1 (BioGRID) [PMID 24486017, 34079125]; PDHB (BioGRID) [PMID 31108370]; PDK1 (IntAct/BioGRID) [PMID 29568061]; PDK2 (BioGRID) [PMID 31108370]; PDP1 (BioGRID) [PMID 24486017]; PEX5 (IntAct/BioGRID/HPRD) [PMID 16189514]; PGAP1 (IntAct/BioGRID) [PMID 19343720]; PITPNA (IntAct) [PMID 19343720]; PYCR1 (BioGRID) [PMID 31108370]; REG4 (IntAct/BioGRID) [PMID 28514442, 33961781]; RIF1 (IntAct/BioGRID) [PMID 19343720]; RUVBL1 (BioGRID) [PMID 31108370]; SBF1 (IntAct/BioGRID) [PMID 19343720]; SDHA (IntAct/BioGRID) [PMID 28514442, 33961781]; SDHB (IntAct/BioGRID) [PMID 28514442].
SIRT3 interacts with SIRT4 (IntAct/BioGRID) [PMID 17715127]; SIRT5 (BioGRID) [PMID 17715127]; SKP2 (IntAct/BioGRID) [PMID 22770219, 23045395]; SNTB1 (BioGRID) [PMID 19343720]; SNX3 (BioGRID) [PMID 33961781]; SRC (BioGRID) [PMID 33961781]; SSBP3 (BioGRID) [PMID 33961781]; TMEM25 (IntAct/BioGRID) [PMID 28514442]; TP53BP1 (BioGRID) [PMID 29136592]; TRIM43 (IntAct/BioGRID) [PMID 28514442, 33961781]; TRIM67 (BioGRID) [PMID 36215168]; TTF2 (IntAct/BioGRID) [PMID 19343720]; UGDH (IntAct/BioGRID) [PMID 19343720]; UQCRFS1 (BioGRID) [PMID 33961781]; UQCRH (IntAct/BioGRID) [PMID 19343720]; XRCC6 (BioGRID) [PMID 18710944]; YBEY (IntAct/BioGRID) [PMID 28514442].